# Familial isolated hyperparathyroidism

Organism: Homo sapiens
Source: Orphanet rare diseases and associated genes

A rare, hereditary, familial primary hyperparathyroidism disease characterized by primary hyperparathyroidism due to single or multiple parathyroid tumors in at least two first-degree relatives in the absence of evidence of other endocrine disorders, tumors and/or systemic manifestations.

Associated genes (3):
- CDC73 (cell division cycle 73): disease-causing germline mutation(s), PMID:20301744 PMID:15531515
- GCM2 (GCM transcription factor 2): disease-causing germline mutation(s), PMID:27745835
- MEN1 (menin 1): disease-causing germline mutation(s), PMID:9792884 PMID:10664521 PMID:12699448

Identifier: ORPHA:99879
Parent terms: is a Familial primary hyperparathyroidism
